Organism: Drosophila melanogaster
Source: FlyBase gene groups

Members (10):
CG11437 wun2 wun CG31717 laza CG11426 CG11438 CG11425 Lpin CG12746

Gene group: Lipid phosphate phosphatases (LPP)
Identifier: FBgg0000254
Parent terms: subgroup of Phosphatases (PHOSASE)
